# positive regulation of nucleic acid-templated transcription (GO:1903508)

Organism: Danio rerio
Source: FishEnrichr library GO Biological Process 2018
Set type: genes annotated to a Gene Ontology biological process

Genes (51):
irak4, med30, sfr1, mafk, pbx4, smad5, si:ch73-138e16, cxxc1a, phf19, clocka, traf6, trip4, zfhx4, znf1001, nfe2l2b, zbtb16b, hnf1a, nfe2l1a, klf17, maff, nfe2l2a, unga, cxxc1b, LOC100538333, med16,
trpv6, ilf2, zfhx3b, LOC101885450, nup85, foxn4, nfe2, nr3c1, si:dkey-29b11, alx1, blm, mybl1, si:ch73-144d13, atxn7l3a, tefa, znf516, med12, nfe2l1b, rfxap, si:dkey-210j14, eny2, si:ch73-60h1, cdx1b, myb, dnajc2,
tp53
